# diffuse infiltrative lymphocytosis syndrome

Organism: Homo sapiens
Source: Harmonizome dataset DISEASES Text-mining Gene-Disease Association Evidence Scores
Set type: disease
Association: gene-disease associations from automated text-mining of biomedical literature
Measurement: association by text-mining

A syndrome that occurs in human immunodeficiency virus (HIV) positive patients, which is accompanied by decreased kidney function. The spectrum of kidney involvement includes acute or chronic kidney disease, primarily tubular proteinuria and dense lymphocytic tubulointerstitial infiltrates predominantly composed of CD8 T cells. (Human Disease Ontology, DOID_6677)

Genes (10):
- CD4 (CD4 molecule)
- ITGAL (integrin subunit alpha L)
- TNFRSF21 (TNF receptor superfamily member 21)
- B3GAT1 (beta-1,3-glucuronyltransferase 1)
- HLA-C (major histocompatibility complex, class I, C)
- CARTPT (CART prepropeptide)
- IDH2 (isocitrate dehydrogenase (NADP(+)) 2)
- IDH1 (isocitrate dehydrogenase (NADP(+)) 1)
- HLA-B (major histocompatibility complex, class I, B)
- CD38 (CD38 molecule)
